nucleobase-containing compound metabolic process
Candidozyma auris, Gene Ontology annotations

Any cellular metabolic process involving nucleobases, nucleosides, nucleotides and nucleic acids.

Identifier: GO:0006139
Synonyms: cellular nucleobase, nucleoside, nucleotide and nucleic acid metabolic process; cellular nucleobase, nucleoside, nucleotide and nucleic acid metabolism; nucleobase, nucleoside, nucleotide and nucleic acid metabolism
Parent terms: is a primary metabolic process
Child terms with annotated genes: nucleobase-containing compound biosynthetic process (485); nucleobase-containing compound catabolic process (49); nucleobase-containing small molecule metabolic process (158); nucleic acid metabolic process (727); polynucleotide 5' dephosphorylation (1)
Aspect: biological process
Further genes annotated only to more specific terms: 872
Evidence codes: IEA electronic annotation

Genes annotated directly: acts upstream of or within, IEA (22):
B9J08_001098, B9J08_001343, B9J08_001344, B9J08_001345, B9J08_001557, B9J08_002661, B9J08_003876, B9J08_005499, CJI97_000033, CJI97_000151, CJI97_001000, CJI97_001259, CJI97_001260, CJI97_001261, CJI97_001508, CJI97_001753, CJI97_002145, CJI97_002355, CJI97_002486, CJI97_003948, CJI97_005581, CJI97_005597
